Organism: Candida dubliniensis CD36
Source: Gene Ontology annotations
Aspect: biological process
Evidence codes: IEA electronic annotation

Genes annotated directly (3):
- CD36_42990 (Elongator subunit): acts upstream of or within, IEA
- MTO1: acts upstream of or within, IEA
- NCS2 (Ncs2p): acts upstream of or within, IEA

Further genes annotated to more specific terms (4):
CD36_11750, CD36_44920, ELP3, SPL1

GO term: tRNA wobble uridine modification
The process in which a uridine at position 34 of a tRNA is post-transcriptionally modified. The wobble nucleoside of the tRNA sequence  (position 34) corresponds to the first position of the anticodon.
Identifier: GO:0002098
Parent terms: is a tRNA wobble base modification
Child terms with annotated genes: tRNA wobble position uridine thiolation (1); tRNA wobble base 5-methoxycarbonylmethyl-2-thiouridinylation (3)
